Gene set: rhinosinusitis
Species: Homo sapiens
Database: Harmonizome dataset GeneRIF Biological Term Annotations
Set type: biological term
Association: gene-biological term associations from literature-supported statements describing functions of genes
Measurement: association by literature curation

Genes (141):
PTGS2, IL1B, AOAH, ABCB1, RUNX2, IL33, IL17A, GSTT1, COPS5, MKI67, EBI3, HMOX1, GSTM1, RNASE3, BDNF, ACKR3, MUC2, TGFBR2, LYZ, FOXP3, CCL23, SOCS1, LTF, TGFBR1, GSK3B,
TAS2R38, F11R, IL33R, CD274, CRLF2, CXCR4, MUC5B, CLCN2, PLAUR, CCL11, CD34, GJA1, BCL2, SCGB3A2, GPR183, GSK3A, SFTPC, IL13, TIMP1, CCL5, TNFSF13B, IL4, MUC8, MAPK14, SFTPD,
PTGER2, DUOX1, SPP1, CXCL12, IL32, SOCS3, DNAH5, CFB, GATA3, TGFB1, IL11, CYSLTR1, BPIFA1, S100A9, CXCL1, CFTR, TP73, CXCL13, SERPINE1, PLAU, MMP7, IL6R, GJB2, TIMP2, SLC26A4,
VCAM1, STAT3, TNF, OCLN, MUC1, TAPBP, PTGDR2, MAPK1, NOS2, C3, GSTP1, POSTN, TSLP, VEGFA, TLR2, IL5, VIM, PDPN, IL19, IL1A, HSD11B1, CYSLTR2, TLR9, HGF, MMP8,
F13A1, IL10, MUC5AC, S100A7, SPINK5, PTGER4, DUOX2, CCP110, IRAK4, CAMP, PTGDS, MMP9, RYBP, CXCL10, SFTPB, HMGB1, CXCL8, TLR4, MMP1, PTGDR, AHR, HSD11B2, CDH1, SELE, C5,
NGF, MMP2, SLPI, WNT5A, NOS1, SFTPA1, TNFAIP3, SERPINA1, NFKB1, CLCN3, IL22RA1, GJB1, IL6, CD8A, F2RL1, CLDN2
